Phenotype: Increased hematocrit
Species: Homo sapiens
Database: Human Phenotype Ontology gene annotations
Description: An elevation above the normal ratio of the volume of red blood cells to the total volume of blood.
Identifier: HP:0001899
Synonyms: Increased Hct
Parent terms: is a Abnormal hematocrit

Genes with this phenotype in their diseases (11):
- JAK2 (Janus kinase 2): primary familial polycythemia due to EPO receptor mutation (OMIM:133100, 33/33); polycythemia vera (OMIM:263300)
- VHL (von Hippel-Lindau tumor suppressor): Chuvash polycythemia (OMIM:263400, 7/7)
- EGLN1 (egl-9 family hypoxia inducible factor 1): erythrocytosis, familial, 3 (OMIM:609820)
- EPAS1 (endothelial PAS domain protein 1): erythrocytosis, familial, 4 (OMIM:611783, 5/5)
- EPOR (erythropoietin receptor): primary familial polycythemia due to EPO receptor mutation (OMIM:133100, 33/33)
- EPO (erythropoietin): erythrocytosis, familial, 5 (OMIM:617907)
- SH2B3 (SH2B adaptor protein 3): primary familial polycythemia due to EPO receptor mutation (OMIM:133100, 33/33)
- BPGM (bisphosphoglycerate mutase): hemolytic anemia due to diphosphoglycerate mutase deficiency (OMIM:222800, 1/1)
- HBA1 (hemoglobin subunit alpha 1): erythrocytosis, familial, 7 (OMIM:617981)
- HBA2 (hemoglobin subunit alpha 2): erythrocytosis, familial, 7 (OMIM:617981)
- HBB (hemoglobin subunit beta): erythrocytosis, familial, 6 (OMIM:617980, 17/17)
